# cholesterol biosynthetic process

Organism: Mus musculus
Source: Gene Ontology annotations
Aspect: biological process
Evidence codes: IBA biological aspect of ancestor; IDA direct assay; IEA electronic annotation; IGI genetic interaction; IMP mutant phenotype; ISO sequence orthology; ISS sequence or structural similarity; TAS traceable author statement

The chemical reactions and pathways resulting in the formation of cholesterol, cholest-5-en-3 beta-ol, the principal sterol of vertebrates and the precursor of many steroids, including bile acids and steroid hormones.

Genes annotated directly (28):
- Apoa1 (apolipoprotein A-I): acts upstream of or within, IMP PMID:8647961
- Hmgcs1 (3-hydroxy-3-methylglutaryl-Coenzyme A synthase 1): involved in, IMP PMID:18669642; IMP PMID:35671633
- Nsdhl (NAD(P) dependent steroid dehydrogenase-like): involved in, IMP PMID:10369263; IMP PMID:18669642
- Mvd (mevalonate (diphospho) decarboxylase): involved in, IMP PMID:18669642; IMP PMID:35671633; IEA
- Acat2 (acetyl-Coenzyme A acetyltransferase 2): involved in, IMP PMID:18669642; IMP PMID:35671633
- Hsd17b7 (hydroxysteroid (17-beta) dehydrogenase 7): acts upstream of or within, IDA PMID:12829805 | involved in, IMP PMID:18669642; IMP PMID:26921468; IBA; IEA; 1 more
- Msmo1 (methylsterol monoxygenase 1): involved in, IMP PMID:18669642; IEA; ISO PMID:38488003
- Dhcr7 (7-dehydrocholesterol reductase): involved in, IMP PMID:12812989; IMP PMID:16636072; IBA; IEA; 1 more
- Lss (lanosterol synthase): involved in, IMP PMID:18669642; IMP PMID:32101538; IBA; ISO; 1 more
- Faxdc2 (fatty acid hydroxylase domain containing 2): involved in, ISO PMID:38488003
- Insig2 (insulin induced gene 2): acts upstream of or within, IGI with Insig1 PMID:16955138 | involved in, ISS; IBA; IEA; ISO
- Hmgcr (3-hydroxy-3-methylglutaryl-Coenzyme A reductase): acts upstream of or within, IDA PMID:15845870; IDA PMID:7798939; IDA PMID:8647961 | involved in, IMP PMID:18669642; IMP PMID:35671633; IEA; ISO
- Tm7sf2 (transmembrane 7 superfamily member 2): involved in, IGI with Lbr PMID:17403717; IDA PMID:18785926; IBA; IEA; 1 more
- Dhcr24 (24-dehydrocholesterol reductase): acts upstream of or within, IMP PMID:14684813; IMP (occurs in brain) PMID:16321981; IMP (occurs in fibroblast) PMID:16513830; ISO PMID:11519011 | involved in, IMP PMID:14684813; IMP PMID:30891795; IMP PMID:34782454; IEA; 1 more
- Ebp (EBP cholestenol delta-isomerase): involved in, IMP PMID:32286791; IBA; IEA; ISO
- Sqle (squalene epoxidase): involved in, IMP PMID:18669642; IMP PMID:38613784; IEA; ISO
- Lipa (lipase A, lysosomal acid type): acts upstream of or within, IMP PMID:25147230; IMP PMID:29599133
- Idi1 (isopentenyl-diphosphate delta isomerase): involved in, IMP PMID:18669642; IDA PMID:3189812
- Arv1 (ARV1 homolog, fatty acid homeostasis modulator): involved in, IMP PMID:20663892; IMP PMID:26479315
- Fdft1 (farnesyl diphosphate farnesyl transferase 1): involved in, IMP PMID:10521476; IMP PMID:15793579; IMP PMID:18669642; IBA; 1 more
- Cyp51 (cytochrome P450, family 51): acts upstream of or within, TAS PMID:10864439 | involved in, IMP PMID:18669642; IMP PMID:25739789; ISO
- Sc5d (sterol-C5-desaturase): involved in, IMP PMID:12812989; IMP PMID:16636072; ISS; IEA; 1 more
- Fdps (farnesyl diphosphate synthetase): involved in, IMP PMID:18669642; IDA PMID:23180723; IDA PMID:3189812
- Pmvk (phosphomevalonate kinase): involved in, IMP PMID:18669642; IMP PMID:35671633; IEA; IBA; 1 more
- Insig1 (insulin induced gene 1): acts upstream of or within, IGI with Insig2 PMID:16955138 | involved in, IBA; IEA; ISO
- Cftr (CF transmembrane conductance regulator): acts upstream of or within, IMP PMID:17085523
- Mvk (mevalonate kinase): involved in, IMP PMID:18669642; IMP PMID:35671633; IBA; IEA; 1 more
- Lbr (lamin B receptor): involved in, IMP PMID:18669642; IDA PMID:18785926; IMP PMID:22140257; IBA; 2 more

Genes annotated directly: involved in, ISO (6):
- Ces1a (carboxylesterase 1A)
- Ces1e (carboxylesterase 1E)
- Npc1l1 (NPC1 like intracellular cholesterol transporter 1)
- Ces1f (carboxylesterase 1F)
- G6pdx (glucose-6-phosphate dehydrogenase X-linked)
- G6pd2 (glucose-6-phosphate dehydrogenase 2)

Identifier: GO:0006695
Synonyms: cholesterol anabolism; cholesterol biosynthesis; cholesterol formation; cholesterol synthesis
Parent terms: is a cholesterol metabolic process; is a sterol biosynthetic process; is a secondary alcohol biosynthetic process
